Gene set: PE(24:1(15Z)/22:5(7Z,10Z,13Z,16Z,19Z))
Species: Homo sapiens
Database: Harmonizome dataset HMDB Metabolites of Enzymes
Link: http://www.hmdb.ca/metabolites/HMDB09770
Set type: metabolite
Association: protein-metabolite associations by manual literature curation
Measurement: association by literature curation

Genes (42):
- ABHD4 (abhydrolase domain containing 4, N-acyl phospholipase B)
- ATP8B3 (ATPase phospholipid transporting 8B3)
- PLD3 (phospholipase D family member 3)
- PEBP4 (phosphatidylethanolamine binding protein 4)
- CEPT1 (choline/ethanolamine phosphotransferase 1)
- PLSCR2 (phospholipid scramblase 2)
- PLA2G4B (phospholipase A2 group IVB)
- PLD1 (phospholipase D1)
- PLTP (phospholipid transfer protein)
- PLA2G3 (phospholipase A2 group III)
- ATP8B4 (ATPase phospholipid transporting 8B4 (putative))
- PLSCR3 (phospholipid scramblase 3)
- ATP8A1 (ATPase phospholipid transporting 8A1)
- ATP11B (ATPase phospholipid transporting 11B (putative))
- PLA2G10 (phospholipase A2 group X)
- PLA2G4A (phospholipase A2 group IVA)
- PLA2G2F (phospholipase A2 group IIF)
- PLA2G2D (phospholipase A2 group IID)
- ATP10A (ATPase phospholipid transporting 10A (putative))
- PLA2G5 (phospholipase A2 group V)
- ATP8A2 (ATPase phospholipid transporting 8A2)
- PLD4 (phospholipase D family member 4)
- PLA2G2E (phospholipase A2 group IIE)
- SELENOI (selenoprotein I)
- PISD (phosphatidylserine decarboxylase)
- ATP8B1 (ATPase phospholipid transporting 8B1)
- PLA2G6 (phospholipase A2 group VI)
- PLA2G12B (phospholipase A2 group XIIB)
- ATP10D (ATPase phospholipid transporting 10D (putative))
- ATP9A (ATPase phospholipid transporting 9A)
- PEBP1 (phosphatidylethanolamine binding protein 1)
- ATP8B2 (ATPase phospholipid transporting 8B2)
- PLA2G1B (phospholipase A2 group IB)
- ATP11C (ATPase phospholipid transporting 11C (ATP11C blood group))
- PEMT (phosphatidylethanolamine N-methyltransferase)
- NAPEPLD (N-acyl phosphatidylethanolamine phospholipase D)
- PLSCR4 (phospholipid scramblase 4)
- PLD2 (phospholipase D2)
- ATP11A (ATPase phospholipid transporting 11A)
- PLSCR1 (phospholipid scramblase 1)
- PLSCR5 (phospholipid scramblase family member 5)
- ATP10B (ATPase phospholipid transporting 10B (putative))
